Organism: Homo sapiens
Source: Enrichr library Rummagene signatures
Set type: gene sets mined from supplementary tables of open-access papers
Resource: https://rummagene.com/

Labelled down (480):
NDUFA9, NDUFA12, TCF4, RPAIN, EPOP, RPL29, EIF1AY, LRRC41, CCNL2, SUSD3, TAF9, RAD1, PUM1, SERPINH1, MIX23, PALS1, MRPS23, HDAC3, MMACHC, RPL39, TMEM256, MZT2A, NUP54, NLRP7, UBE2T,
RPS29, LGMN, FAM117B, ABRACL, PTPN4, MRPL22, RPL36A, RNF5, FBXO31, FUBP1, UBE2Z, MRS2, MCUB, HLA-DMA, SPIN4, RPL24, PXMP4, PPIA, IL7R, WDR89, SLC38A1, USP37, MBLAC2, DHX30, MCM4,
ARL1, SNRPE, FCER1A, BAALC, PPT2, APRT, NUDT21, HSP90B1, PABIR2, KTI12, SLC25A25, WDR3, HDAC9, BOLA3, RPL21, EXOSC2, MPG, NOC2L, PITPNM2, CRY1, TNFSF12, HLA-DQB1, TNFSF12-TNFSF13, MYCL, HCN2,
SUCLA2, MDH1, NRIP1, MYBBP1A, CYP2U1, HINT1, CCR7, RBX1, RPL36AL, ZNF385C, PDE9A, HDGF, HSPH1, AKR7L, NUBPL, SMPD4, NAA15, EXOSC5, PTPN22, FAM78A, RFX7, UFL1, URB2, E2F1, DTWD1,
CKS1B, RTCB, TDP1, TOGARAM1, MTA1, TAF3, TRIM17, ATP5MC3, HNRNPM, BOD1L2, PPA1, EIF2B3, ETNK1, CHAF1A, YBX1, SLC25A36, CCDC74A, ALKBH4, TRIM68, SETSIP, RDH14, RPP40, ECSIT, TMEM242, FZD6,
NOG, RPL18A, MRPL14, AIP, LRP2, GRAMD4, RETREG1, RPS23, RASA3, MYDGF, RPS15A, ARMCX1, MESD, PDCD2L, SETD6, ZC2HC1A, DMRTC1, PEBP4, PROCR, ATP5PO, TENT5C, IQCB1, CD8B, MYBL1, HMGA1,
DHODH, DNMT1, RPS6KA4, PFDN6, FBXO5, HAUS2, SLC39A14, LARS2, MAP7D3, POLR1B, CYB561, ID3, EEF2K, PLAC8, PLD4, TSN, ZZZ3, CENPQ, CCT6A, FNBP1L, ACO2, SPON2, PEDS1-UBE2V1, SET, CDK5RAP1,
UBA5, SOBP, ZNF790, RPS10, DDX27, HSP90B2P, RNF216, PIGT, LBH, TRAF3IP3, TOMM5, PCNA, NUP133, CEP126, ALKBH6, IREB2, NAA11, P3H2, MLH1, SSB, HLA-DQA2, PLCXD2, ERLEC1, DBF4, RPL13,
CTSO, TPI1, MRPL54, DENND4C, BOD1, NDUFC1, MTMR2, CAPN5, SPNS3, PYCR2, PID1, SMCR8, AKR7A3, SIK1, TXLNG, ZSCAN5B, RIOX1, SCHIP1, SLC2A8, LMNB2, CD7, HLA-DQB2, MNAT1, BOP1, NLRP2,
PCGF5, TMEM8B, NUDCD1, BANF1, TSPOAP1, MCCC1, MZT2B, UMPS, CD248, SLC6A15, RNF220, FAM76A, EIF2AK3, IKZF2, FBXO4, SFPQ, PPP6R1, P4HB, CCDC86, EEF2KMT, TXNL4A, CENPM, AKR7A2, TMEM123, ZSCAN5DP,
EIF2S1, AIMP1, RPL37, FN3KRP, GIMAP1, CALR, TRAPPC6A, MLC1, COA6, LLGL2, EIF1AX, MRPL52, MRPL32, SELENOI, ZDHHC16, BOLL, SATB1, ZSCAN5A, RPSA, GTF2H4, BLNK, SPACA7, PRIM2, LSM8, DNAJC19,
CETN3, PTMA, FAM86B1, GFM1, DUT, EID2, FAM86B2, CD8B2, RAB8A, RPS14, ZNF618, COX7C, CMC2, HNRNPA1, NOL6, RPSA2, MRPS28, IFRD2, PSMA2, MMS19, SEC11C, HACE1, CLIP4, DNAJC17, PHGDH,
HNRNPA1L3, ICAM2, TM7SF2, LSM5, LDAF1, FDPS, TMX3, FBXO7, RPS2, ZC3H7B, SNRPF, RGCC, MT2A, MYCLP1, DTL, ARMCX5-GPRASP2, RWDD3, TMEM18, PRAG1, SPINDOC, RPAP3, MRPL12, SEPHS1, ADSS1, ZNF275,
H2AX, MTX2, ESCO2, CUX2, DNAAF2, COX6C, ACKR3, CENPP, RPS3A, IVD, NHP2, PURA, MEX3C, RPL37AP8, MRPL47, SERPINF1, E2F7, TMEM204, SYPL1, RPL37A, TMED10, MPDU1, ZWINT, LIN9, AUTS2,
APBA2, NME1, DDB1, GINS3, POP5, UQCC2, MAP3K9, MAGI2, BLTP3A, TMEM42, TIMM44, TIPIN, LIMS2, RECK, RBIS, P2RY2, GNB3, PEX14, GPRASP2, INTS2, GPM6B, DAZAP1, SNRPGP15, S100B, ENPP2,
MCM2, FPGS, NEDD1, ERC1, FHIP1A, PLEKHA1, LAMP5, TRUB1, LACTB2, GINS1, SEC13, PSD3, HNRNPA1L2, PACS2, ZBTB14, HCFC2, OTUD6B, STMN1, IQCC, BUD23, GANAB, MRPL40, HLA-DQA1, POLE2, RPN2,
ADGRA3, RACGAP1, PER3, IL2RB, GNL3, MT1X, ZSCAN5C, COPS9, AP4S1, CEP41, PTBP1, NDUFB4, CDT1, INCENP, CBR1, TONSL, APBA1, NUDCD2, SH3YL1, ITM2C, ABHD15, CHST12, NDUFB11, TRIM14, ENHO,
PPP1R14A, NDUFA7, DMRTC1B, TIMM29, SHMT1, TMEM263, KLRB1, ZFP28, TMEM141, PSMA3, NDUFAF4, CASP7, DDX19A, ANKRD42, TMEM126A, DHRS11, TGM6, MRPL34, TAF6, COX5A, NUP37, NEIL3, PDCD5, TMEM86A, TRMT44,
GINS2, KLHL23, ZMAT4, TSPAN17, GNA12, PRMT6, TIMCC, ESR1, PEDS1, TCAF1, UCK2, DOLPP1, ARMC9, SNRPG, ZNF706, ZDHHC9, BRF1, RTTN, NELFA, CCDC74B, TUSC1, SNRPC, PCID2, NDUFS7, ABRAXAS2,
AP1S1, IRF8, PFDN2, TPRKB, GTPBP8

Gene set: PMC6052538-12944 2018 798 MOESM2 ESM.xlsx-Table S2 Down-Regulated genes-Unnamed 5
Study: PMC6052538
